Organism: Danio rerio
Source: Gene Ontology annotations
Aspect: cellular component
Evidence codes: IBA biological aspect of ancestor

Genes annotated directly (1):
- itga6l: part of, IBA

GO term: integrin alpha6-beta4 complex
An integrin complex that comprises one alpha6 subunit and one beta4 subunit.
Identifier: GO:0034676
Synonyms: alpha6-beta4 integrin complex
Parent terms: is a integrin complex
